gastric mucosa
Homo sapiens, TISSUES (Jensen lab), knowledge channel; confidence from 1 to 5

The mucous coat of the stomach.

Identifier: BTO:0001308
Parent terms: is a mucosa; part of abomasum; part of stomach
Child terms with annotated genes: gastric gland (1)
Aspect: BrendaTissueOBO

Genes annotated directly: confidence 4, UniProtKB-RC (46):
AKAP9, ARID1A, B3GNT3, C11orf52, CALCOCO2, CAPZA1, CD320, CDC23, CHGA, CIAO1, CNTLN, COPA, CRISP3, CTNNAL1, DDX19A, DENND3, FA2H, FOXA3, GAST, GOT2, GTF3C6, HOXB7, LGALS9, LRRCC1, MDM4,
NCBP3, NXPE2, OLFML3, PARD3B, PGM2, SEC11A, SLC9A8, SNX7, SUMF1, TCEAL3, THAP1, TMEM106B, TMEM35A, TMEM39A, TP53I3, TPM2, UBLCP1, USP38, VPS45, YIPF4, ZNF385B
